Transcription factor: ADR1 (DNA-binding transcription factor ADR1)
Species: Saccharomyces cerevisiae
Database: TFLink, small- and large-scale evidence

Targets (679):
PTC6, UBP10, SPR28, MEC1, IRC7, URA1, NMD3, ZWF1, SLZ1, ATS1, SCC2, PGK1, MSN4, APC9, UBP5, PRM5, ATG31, YIG1, HAA1, ERD2, PIR1, YEF1, SPT16, DCS1, OM45,
CTP1, POP4, MSF1, NEM1, POT1, BUB1, IGD1, TIS11, SAN1, CIA1, PAR32, FUN26, LOH1, MGS1, TIR3, MSH4, PHO90, SSU72, UPC2, BFA1, RCN2, MLS1, PRB1, VRG4, TPS1,
CPR8, UBI4, POR1, ATP5, HBT1, CPS1, RPA135, SWI1, DBP2, RTC3, ARO10, NMD5, MFA2, YAT1, PYC1, ALB1, BEM1, ANT1, GIP3, SML1, GIP1, URA3, TSR1, FMP27, SUT1,
HSP30, ECI1, MUP3, ICY1, QCR10, SSA4, BMH2, PER33, ZIP2, FMC1, ECM1, CIC1, DIP5, CPT1, ICL2, DIC1, CHS5, IZH1, PNS1, SPI1, SOR1, PPT1, TIM23, SPS19, WSC3,
ALP1, RNR3, RSC9, HOR7, TRM2, ACS1, HXT7, CSM4, SSF1, ADH2, COP1, SPO11, PTK1, HSP42, DYN2, ERP3, BAP2, PXA2, ESP1, GCV2, MF(ALPHA)1, SLD3, RIP1, HSP33, OPY1,
IDP3, COX8, REC8, GSC2, NPT1, MCM21, FLC2, PCD1, VMR1, PET191, COX7, PFK26, HAP4, RPS30A, SDS24, PDR8, PIP2, NTE1, FAA2, ASK10, VPS36, FOX2, SPO1, UGA3, PDH1,
HOS2, IFA38, TMA17, CPA1, FPR3, ATP7, HEM25, APE2, IMD4, MOD5, GUT2, RRS1, UTP13, ALD6, EFT1, HXK1, ALD2, CUS1, VPS1, GAC1, GID8, GAL1, AAC1, ACC1, TY1A-NL2,
UBP15, SPO20, BAT2, ULP1, ICT1, IRC15, APE1, PCK1, STL1, GPT2, NUP42, XDJ1, CAT2, PUT4, FZF1, IZH4, EEB1, ENB1, DDI2, HSP104, ANB1, MDJ1, RPA43, HPF1, SRX1,
UBA2, DCG1, HMG1, UBA4, HFD1, TEN1, PNC1, SER1, CWP2, CDC20, GIC2, HXT2, YET2, RLP24, BIO5, RPL36B, EMI2, CDC13, PET54, EST3, FAA3, UPS2, MSC1, TSL1, ATP11,
ERR1, ENO2, PEX2, ERG6, OAC1, PIR3, MSB4, MET14, ECM8, KRE5, RAD17, APA2, HSC82, MCX1, ARA1, ENP2, UFE1, ETR1, SAP4, YCK1, DEF1, IDP2, PRE8, DIF1, PRE10,
VHR1, ALD3, SFG1, SMF1, RPL39, MCH4, ORM2, TMA23, FMP16, CDC36, GIS1, ECM13, PDC1, DUG1, CDC19, PAU12, ICL1, SED1, MRK1, PMP2, ADR1, PPN1, RNY1, DBP3, ARG3,
UTH1, GUT1, FDH1, CIT1, SDS23, ISU1, ATG32, RAD5, MKK1, FLR1, MSW1, NAF1, MRPL17, STE7, DGA1, ZEO1, MOT2, CLN3, LEU1, NOB1, IDH1, ADH1, AIM17, TES1, PAU4,
NOP10, RSN1, TDA1, PTC5, GAT2, PCL5, NUP60, SWH1, LYS1, SPO14, ADY2, CYK3, RIB5, GDH1, TIF6, NKP1, BCP1, MRPL44, NIS1, MDM10, PAU6, YTP1, REE1, SSN2, JEN1,
PRR2, ARO9, PET130, TEL2, COS5, PLP1, MAS1, TVP23, TDH3, DSK2, YHI9, SGT1, HOT13, UTP6, MLH3, RRP8, PEX1, PAU1, CHO1, PHO4, CPR6, RTS3, VIK1, NDE1, UBC5,
GRX7, PGM2, HSP78, ATP19, IPK1, ATX1, CYC1, ASG7, HSP12, PRM4, RRP5, MRI1, NCE102, RPL43B, MRPL15, DDR2, MPC2, TKL2, HSP82, BRE1, PDR17, CCC1, HXT3, MPC3, NPL3,
LSC2, FLO1, REG2, NQM1, URN1, CCR4, YFH7, GYL1, SPG1, AUA1, FBP1, SCT1, RPS31, BUD9, GSY2, PDR1, RRN11, CDC31, MRPL31, BRF1, ATF1, ASP3-1, TRM11, LEU9, FAA1,
SSE1, PAU8, ERR3, RPS3, TMA10, MSC6, IBD2, YKU80, MTL1, SUR7, PPH3, TOD6, HMS1, ZTA1, PRP21, SUC2, YPK2, PAM18, HIR3, IAH1, GCD10, HYP2, BTN2, OXA1, PRS1,
NOP2, TIM10, DCP2, TIP20, CTF19, QDR1, ACH1, TRM1, ATG41, SDA1, REI1, GPM2, LSC1, STO1, ATG1, CLG1, PEX5, MFA1, SPB1, SPG4, PRY3, APT2, ECM38, MDM35, PPH21,
CDC1, TRM13, SPT7, GCV3, PRP39, HPT1, GPH1, GRX6, IMD3, SOF1, CSE4, UBP13, LSP1, AGP1, SUL1, CRC1, YAP6, UGP1, AI5_ALPHA, ERG5, PFK27, ARL3, SDH1, CYB2, RSE1,
FBA1, ENO1, RPS25B, LAM1, TIM22, IPI3, VTC3, GUD1, AOS1, PEX11, TFS1, DAP2, COX4, SSU1, VPS15, PHM6, YCK2, LDS1, TRA1, GLR1, FMP45, OLE1, ATF2, DAD1, SNA2,
DPL1, YAP1802, AGP2, ARX1, MDH3, TDP1, GIP2, NSA2, CPR2, PHM8, USV1, UBX3, STF2, MDH2, LYS9, FRT1, NOP4, TRM82, SDL1, PWP2, TY1B-DR3, RAI1, TDA10, MTQ2, EDC1,
QDR3, PMA2, SAC6, SOL4, CIT3, COA6, SNQ2, GAL7, IME1, UBX6, GLC3, RSM26, VPS27, ARG1, ASP3-3, MVP1, KRR1, WTM2, WHI2, RAS2, RGI2, SWD1, STE2, ATG15, LRG1,
PUT3, BNR1, ATG13, PAH1, ASF1, DBP7, IZH2, NOC2, RIM21, TY1B-LR1, TDH2, GLC7, TRM112, ENT1, PRS4, NAM8, MRPL4, ELO1, IRC18, POX1, PXA1, STE18, SSE2, IMD2, PEX30,
CDC7, RGI1, CAR2, OM14, TIP1, ULA1, COX23, PCS60, LTE1, RCY1, NMA1, GPI18, HXT5, ALT2, PIN4, HXT17, YEF3, PDC5, PEA2, RPA190, PUG1, HXT6, NET1, SMB1, GCR1,
FET4, ATG39, CTA1, TOM6, YAP1801, DHH1, TGL3, SLX1, BOP2, SUE1, ATG33, NPL4, PET127, AIM23, RPL42B, RPR2, CTF3, TPO4, CRD1, FSF1, YJR084W, FUR4, GND2, PRM1, DMA1,
TOM5, MIC27, MAG1, BXI1, AAH1, TAF6, ARC15, YRO2, IKS1, LAP3, NUD1, GPD2, PGU1, MTD1, TCB2, FMO1, STI1, PTR2, GDH2, SPL2, AGA2, QCR9, CMD1, COX5B, ARG4,
DBF2, ALD4, FAA4, MRX12, ALD5, PXR1, UTR5, EST2, COX17, LPX1, DLD1, PHM7, NCE103, ATO3, DMC1, RCR1, SEC7, ATO2, APM3, INH1, FSH1, DCI1, PAA1, CCW22, PPT2,
FRE4, SGS1, ALO1, SFC1
